Organism: Bos taurus
Source: Gene Ontology annotations
Aspect: molecular function
Evidence codes: IBA biological aspect of ancestor; IEA electronic annotation

Genes annotated directly (5):
- MCOLN1 (mucolipin TRP cation channel 1): enables, IEA
- TRPM8 (transient receptor potential cation channel subfamily M member 8): enables, IBA
- P2RX1 (purinergic receptor P2X 1): enables, IEA
- P2RX4 (purinergic receptor P2X 4): enables, IEA
- TRPM2 (transient receptor potential cation channel subfamily M member 2): enables, IBA; IEA

Further genes annotated to more specific terms (14):
TRPA1, GRIN2D, RYR1, TPCN2, GRIN2B, ITPR3, GRIN1, ITPR2, RYR2, GRIN2A, GRIK3, ITPR1, RYR3, A0AAA9S9T4

GO term: ligand-gated calcium channel activity
Enables the transmembrane transfer of a calcium ions by a channel that opens when a specific ligand has been bound by the channel complex or one of its constituent parts.
Identifier: GO:0099604
Parent terms: is a calcium channel activity; is a ligand-gated monoatomic cation channel activity
Child terms with annotated genes: intracellularly gated calcium channel activity (11); glutamate-gated calcium ion channel activity (5)
